Set: HS+LS_30min_LPS vs ctrl_RAW264.7_macrophage (Mouse) [20222745]
Species: Mus musculus (genes given as human orthologs)
Database: Harmonizome dataset SILAC Phosphoproteomics Signatures of Differentially Phosphorylated Proteins for Drugs
Study: PMID:20222745
Set type: drug perturbation
Association: protein-drug associations by differential phosphorylation of protein following treatment of cells with drug
Measurement: protein phosphorylation by SILAC

Increased phosphorylation (84):
AAK1, ACLY, AFF4, ANAPC1, ARHGEF2, ARHGEF7, ATXN2L, BCKDK, BMP2K, C2CD5, CAD, CAMK2D, CANX, CCNK, CDK12, CDK16, CDK17, CDK18, CDK2, CDK4, CDK7, CHEK1, CLTA, CLTC, CSNK2B,
DCK, DOCK2, DYNC1LI1, DYRK1A, EDC4, EEF1B2, EIF2B5, GIGYF2, GSK3A, GSK3B, HCK, HNRNPC, HNRNPH2, HSP90AA1, HSP90AB1, HSPH1, IKBKE, IVNS1ABP, JUN, LARP1, LYN, MAP3K2, MAP3K20, MAPK1, MAPK14,
MAPK3, MAPK8, MYBBP1A, MYO9B, PAK4, PDXK, PIK3C3, PKN2, PRKAA1, PRKAB1, PRKAB2, PRKAR1A, PRKCA, PRKCD, RIPK2, RPS3, RPS6, SCAMP3, SEC61B, SLK, SQSTM1, SRRM2, STK10, STK3, STK4,
STRIP1, STUB1, TANK, TCP1, TLK1, UBR4, UVRAG, WHR1, ZC3H18

Decreased phosphorylation (4):
- GNL3 (G protein nucleolar 3)
- AP2A1 (adaptor related protein complex 2 subunit alpha 1)
- MNAT1 (MNAT1 component of CDK activating kinase)
- CCNC (cyclin C)
